Organism: Mus musculus
Source: Mouse Genome Informatics, Mammalian Phenotype annotations of single-gene genotypes

Genes whose perturbation gives this phenotype (89):
- Aebp1 (AE binding protein 1): Aebp1<tm1Hsro>/Aebp1<tm1Hsro> PMID:17299101
- Zdhhc13 (zinc finger, DHHC domain containing 13): Zdhhc13<skc4>/Zdhhc13<skc4> PMID:20548961
- Igf2bp2 (insulin-like growth factor 2 mRNA binding protein 2): Igf2bp2<tm1Mini>/Igf2bp2<tm1Mini> PMID:25863250
- Pdyn (prodynorphin): Pdyn<tm1(cre)Czer>/Pdyn<tm1(cre)Czer> PMID:17456788
- Abca7 (ATP-binding cassette, sub-family A member 7): Abca7<tm1Frm>/Abca7<tm1Frm> PMID:15550377
- Hr (Hr, lysine demethylase and nuclear receptor corepressor): Hr<rh>/Hr<rh> PMID:22964757
- Slc25a24 (solute carrier family 25 (mitochondrial carrier, phosphate carrier), member 24): Slc25a24<tm1Sinos>/Slc25a24<tm1Sinos> PMID:25599384
- C3 (complement component 3): C3<tm1Hrc>/C3<tm1Hrc> PMID:10698180
- Or12d17 (olfactory receptor family 12 subfamily D member 17): Or12d17<em1Cya>/Or12d17<em1Cya> PMID:35108512
- Agpat2 (1-acylglycerol-3-phosphate O-acyltransferase 2): Agpat2<tm1Garg>/Agpat2<tm1Garg> PMID:19187773; Agpat2<Gt(OST438470)Lex>/Agpat2<Gt(OST438470)Lex> PMID:21051554
- Fgf21 (fibroblast growth factor 21): Fgf21<tm1Nit>/Fgf21<tm1Nit> PMID:19589869
- Cav1 (caveolin 1, caveolae protein): Cav1<tm1Mls>/Cav1<tm1Mls> PMID:11739396
- E2f3 (E2F transcription factor 3): E2f3<tm2.1Gle>/E2f3<tm2.1Gle> PMID:18594513
- Npy4r (neuropeptide Y receptor Y4): Npy4r<tm1.1Hhz>/Npy4r<tm1.1Hhz> PMID:12000791; Npy4r<tm1.1Hhz>/Npy4r<tm1.1Hhz> PMID:12861009
- Ucp1 (uncoupling protein 1 (mitochondrial, proton carrier)): Ucp1<tm1Kz>/Ucp1<tm1Kz> PMID:12569166
- Impact (impact, RWD domain protein): Impact<tm1.1Casb>/Impact<tm1.1Casb> PMID:31166980
- Ache (acetylcholinesterase): Ache<tm1.1Hssh>/Ache<tm1.1Hssh> PMID:17038428
- Ptpn1 (protein tyrosine phosphatase, non-receptor type 1): Ptpn1<tm1Bbk>/Ptpn1<tm1Bbk> PMID:10891488
- Lrrc8c (leucine rich repeat containing 8 family, member C): Lrrc8c<tm1Maim>/Lrrc8c<tm1Maim> PMID:21804215
- Snrk (SNF related kinase): Snrk<tm1Hxu>/Snrk<+> PMID:29298809
- Htr2c (5-hydroxytryptamine (serotonin) receptor 2C): Htr2c<tm1Knk>/Y PMID:19036977
- Tkt (transketolase): Tkt<tm1Jpi>/Tkt<+> PMID:12167708
- Adgra1 (adhesion G protein-coupled receptor A1): Adgra1<tm1.1Zgwg>/Adgra1<tm1.1Zgwg> PMID:33824276
- Pck1 (phosphoenolpyruvate carboxykinase 1, cytosolic): Pck1<tm1.1Lre>/Pck1<tm1.1Lre> PMID:11792850
- Acot13 (acyl-CoA thioesterase 13): Acot13<tm1Deco>/Acot13<tm1Deco> PMID:22345407
- Mirc33: Mirc33<tm1.1Wtsi>/Mirc33<tm1.1Wtsi> PMID:30346946
- Lmna (lamin A): Lmna<tm1Stw>/Lmna<tm1Stw> PMID:10579712; Lmna<tm2.1Gbon>/Lmna<tm2.1Gbon> PMID:22090424
- Cnot6l (CCR4-NOT transcription complex, subunit 6-like): Cnot6l<tm1Tya>/Cnot6l<tm1Tya> PMID:30926667
- Myc (Myc proto-oncogene, bHLH transcription factor): Myc<tm1Atp>/Myc<+> PMID:11742404
- Adcyap1 (adenylate cyclase activating polypeptide 1): Adcyap1<tm1Nms>/Adcyap1<tm1Nms> PMID:11579206
- Bscl2 (BSCL2 lipid droplet biogenesis associated, seipin): Bscl2<tm1.1Lchan>/Bscl2<tm1.1Lchan> PMID:24358199
- Kl (klotho): Kl<tm1Yin>/Kl<tm1Yin> PMID:14528024; Kl<kl>/Kl<kl> PMID:11095966
- Lipe (lipase E, hormone sensitive type): Lipe<tm1Land>/Lipe<tm1Land> PMID:18335062
- Mark2 (MAP/microtubule affinity regulating kinase 2): Mark2<tm1Hpw>/Mark2<tm1Hpw> PMID:17372192
- Ppargc1b (peroxisome proliferative activated receptor, gamma, coactivator 1 beta): Ppargc1b<tm1.1Avp>/Ppargc1b<tm1.1Avp> PMID:17090215
- Id2 (inhibitor of DNA binding 2): Id2<tm1Ago>/Id2<tm1Ago> PMID:18562627
- Npffr2 (neuropeptide FF receptor 2): Npffr2<tm1.1Hhzg>/Npffr2<tm1.1Hhzg> PMID:30413707
- Nos2 (nitric oxide synthase 2, inducible): Nos2<tm1Lau>/Nos2<tm1Lau> PMID:15556608
- Mark3 (MAP/microtubule affinity regulating kinase 3): Mark3<tm1Hpw>/Mark3<tm1Hpw> PMID:20733003
- Phyh (phytanoyl-CoA hydroxylase): Phyh<tm1Safe>/Phyh<tm1Safe> PMID:19004801
- Cbl (Cbl proto-oncogene): Cbl<tm1Ddlb>/Cbl<+> PMID:15520865
- Pla2g1b (phospholipase A2, group IB, pancreas): Pla2g1b<tm1Dyh>/Pla2g1b<tm1Dyh> PMID:12376327
- Eif4ebp1 (eukaryotic translation initiation factor 4E binding protein 1): Eif4ebp1<tm1Nso>/Eif4ebp1<tm1Nso> PMID:11590436
- Braf (B-Raf proto-oncogene, serine/threonine kinase): Braf<tm1Bbd>/Braf<+> PMID:21383153
- Abcg5 (ATP binding cassette subfamily G member 5): Abcg5<tm1Plo>/Abcg5<tm1Plo> PMID:23180829
- Lipa (lipase A, lysosomal acid type): Lipa<tm1Hodu>/Lipa<tm1Hodu> PMID:11290820
- Dnajc15 (DnaJ heat shock protein family (Hsp40) member C15): Dnajc15<Gt(RRN226)Byg>/Dnajc15<Gt(RRN226)Byg> PMID:23530063
- Gnas (GNAS complex locus): Gnas<tm1Kel>/Gnas<+> PMID:15273686; Gnas<tm1Lsw>/Gnas<+> PMID:10712433
- Tmeff2 (transmembrane protein with EGF-like and two follistatin-like domains 2): Tmeff2<tm1Fawa>/Tmeff2<tm1Fawa> PMID:22828515
- Glra1 (glycine receptor, alpha 1 subunit): Glra1<nmf11>/Glra1<nmf11>
- Gpsm1 (G-protein signalling modulator 1 (AGS3-like, C. elegans)): Gpsm1<tm1.1Lajb>/Gpsm1<tm1.1Lajb> PMID:18450958
- Mir22 (microRNA 22): Mir22<tm1Boet>/Mir22<tm1Boet> PMID:28314781
- Amer1 (APC membrane recruitment 1): Amer1<tm1.2Nbar>/Y PMID:21571217
- Cidec (cell death-inducing DFFA-like effector c): Cidec<tm1Maka>/Cidec<tm1Maka> PMID:18654663
- Sgms1 (sphingomyelin synthase 1): Sgms1<tm1Kenw>/Sgms1<tm1Kenw> PMID:21115496
- Gatm (glycine amidinotransferase (L-arginine:glycine amidinotransferase)): Gatm<tm1.1Isb>/Gatm<tm1.1Isb> PMID:23026748
- Alkal2 (ALK and LTK ligand 2): Alkal2<tm1Schl>/Alkal2<tm1Schl> PMID:35412887; Alkal2<tm1a(EUCOMM)Hmgu>/Alkal2<tm1a(EUCOMM)Hmgu> PMID:35412887
- Rhbdf1 (rhomboid 5 homolog 1): Rhbdf1<tm1.1Mfm>/Rhbdf1<tm1.1Mfm> PMID:23969955
- Scd1 (stearoyl-Coenzyme A desaturase 1): Scd1<tm1Ntam>/Scd1<tm1Ntam> PMID:12177411; Scd1<tm1Ntam>/Scd1<tm1Ntam> PMID:18054317
- Arv1 (ARV1 homolog, fatty acid homeostasis modulator): Arv1<tm1.2Radr>/Arv1<tm1.2Radr> PMID:26479315
- Npy2r (neuropeptide Y receptor Y2): Npy2r<tm1.1Hhz>/Npy2r<tm1.1Hhz> PMID:12072562; Npy2r<tm1.1Hhz>/Npy2r<tm1.1Hhz> PMID:12861009
- Gusb (glucuronidase, beta): Gusb<mps>/Gusb<mps>
- Arid5b (AT-rich interaction domain 5B): Arid5b<tm1Whit>/Arid5b<tm1Whit> PMID:14651970; Arid5b<tm1Whit>/Arid5b<+> PMID:14651970
- Crebbp (CREB binding protein): Crebbp<Gt(U-San)112Imeg>/Crebbp<+> PMID:11818964
- Dock7 (dedicator of cytokinesis 7): Dock7<m>/Dock7<m> PMID:9688956
- Sh3pxd2b (SH3 and PX domains 2B): Sh3pxd2b<nee>/Sh3pxd2b<nee> PMID:19669234
- Chd2 (chromodomain helicase DNA binding protein 2): Chd2<Gt(RRBO46)Byg>/Chd2<+> PMID:16810678
- Abcg8 (ATP binding cassette subfamily G member 8): Abcg8<tm1Elk>/Abcg8<tm1Elk> PMID:23180829
- Lyplal1 (lysophospholipase-like 1): Lyplal1<em1Espel>/Lyplal1<em1Espel> PMID:36748836
- Rps6ka3 (ribosomal protein S6 kinase A3): Rps6ka3<tm1Ljg>/Y PMID:12765942
- Cebpa (CCAAT/enhancer binding protein alpha): Cebpa<tm1Gjd>/Cebpa<tm1Gjd> PMID:7652557; Cebpa<tm1Kgx>/Cebpa<tm1Kgx> PMID:15130516; Cebpa<tm1.1(Cebpb)Ylee>/Cebpa<tm1.1(Cebpb)Ylee> PMID:10982846; 3 more
- Sirt1 (sirtuin 1): Sirt1<tm2.1Mcby>/Sirt1<tm2.1Mcby> PMID:22006156
- Opa3 (optic atrophy 3): Opa3<m1Votr>/Opa3<m1Votr> PMID:22869679
- Igfbp3 (insulin-like growth factor binding protein 3): Igfbp3<tm1Lex>/Igfbp3<tm1Lex> PMID:20926583
- Epg5 (ectopic P-granules 5 autophagy tethering factor): Epg5<tm1Ygz>/Epg5<tm1Ygz> PMID:23479740
- Ncoa3 (nuclear receptor coactivator 3): Ncoa3<tm1Jxu>/Ncoa3<tm1Jxu> PMID:17098861
- Cxcl14 (C-X-C motif chemokine ligand 14): Cxcl14<tm1Tha>/Cxcl14<tm1Tha> PMID:17724031
- Rbl1 (RB transcriptional corepressor like 1): Rbl1<tm1Mru>/Rbl1<tm1Mru> PMID:16271529
- Mlxipl (MLX interacting protein-like): Mlxipl<tm1Kuy>/Mlxipl<tm1Kuy> PMID:15118080
- C1qtnf2 (C1q and tumor necrosis factor related protein 2): C1qtnf2<tm1Lex>/C1qtnf2<tm1Lex> PMID:31439668
- Vgf (VGF nerve growth factor inducible): Vgf<tm1Srjs>/Vgf<tm1Srjs> PMID:10433265
- Nipbl (NIPBL cohesin loading factor): Nipbl<Gt(RRS564)Byg>/Nipbl<+> PMID:19763162
- Gdf3 (growth differentiation factor 3): Gdf3<tm1Zuk>/Gdf3<tm1Zuk> PMID:19008465
- Clstn3 (calsyntenin 3): Clstn3<tm1b(EUCOMM)Hmgu>/Clstn3<tm1b(EUCOMM)Hmgu> PMID:32382066
- Pparg (peroxisome proliferator activated receptor gamma): Pparg<tm1Yec>/Pparg<tm1Yec> PMID:15249658
- Mir378a (microRNA 378a): Mir378a<tm1.1Eno>/Mir378a<tm1.1Eno> PMID:22949648
- Htr4 (5 hydroxytryptamine (serotonin) receptor 4): Htr4<tm1Comp>/Htr4<tm1Comp> PMID:14724239
- Gpd2 (glycerol phosphate dehydrogenase 2, mitochondrial): Gpd2<tm1Lbr>/Gpd2<tm1Lbr> PMID:12093799
- Prkar2b (protein kinase, cAMP dependent regulatory, type II beta): Prkar2b<tm1Gsm>/Prkar2b<tm1Gsm> PMID:8757131; Prkar2b<tm3Gsm>/Prkar2b<tm3Gsm> PMID:23569242

Phenotype: decreased white adipose tissue amount
reduced quantity of fat-storing cells/tissue
Identifier: MP:0001783
Synonyms: decreased WAT amount; decreased white fat; reduced white adipose tissue amount; reduced white fat; reduced white fat amount
Parent terms: is a abnormal white adipose tissue amount
